positive regulation of cellular component biogenesis
Sus scrofa, Gene Ontology annotations

Any process that activates or increases the frequency, rate or extent of cellular component biogenesis, a process that results in the biosynthesis of constituent macromolecules, assembly, and arrangement of constituent parts of a cellular component.

Identifier: GO:0044089
Parent terms: is a regulation of cellular component biogenesis; is a positive regulation of cellular process
Regulates: positively regulates cellular component biogenesis
Child terms with annotated genes: positive regulation of protein-containing complex assembly (127); positive regulation of heterochromatin formation (1); positive regulation of actin filament bundle assembly (35); positive regulation of ribosome biogenesis (1); positive regulation of inclusion body assembly (1); positive regulation of plasma membrane bounded cell projection assembly (69); positive regulation of hyaluranon cable assembly (2); positive regulation of extracellular matrix assembly (4); positive regulation of cell junction assembly (46); positive regulation of organelle assembly (65); positive regulation of exosomal secretion (7); positive regulation of t-circle formation (2); positive regulation of dense core granule biogenesis (1)
Aspect: biological process
Further genes annotated only to more specific terms: 303
Evidence codes: IEA electronic annotation

Genes annotated directly (1):
- PLEK (pleckstrin): involved in, IEA
